Chromosome 4 Trisomy 4p
Homo sapiens, Enrichr library Rare Diseases AutoRIF ARCHS4 Predictions

Set type: genes associated with a disease
Resource: https://amp.pharm.mssm.edu/geneshot/

Genes (200):
VARS1, LARP1, WDR62, MTA1, THOP1, PUS1, ATXN2L, NUP188, MZF1, LRFN4, KMT5A, TCOF1, PTBP1, MYBBP1A, SCRIB, GEMIN4, RAVER1, DDX11, SMC1A, SAMD11, DOT1L, CHERP, GCN1, NCAPD2, ANAPC2,
IQGAP3, EME2, HUWE1, DHX37, TFDP1, PGAM5, ZMYND19, PELP1, REXO1, TNPO2, SSRP1, HNRNPUL1, SNAPC4, TRIM28, SLC4A2, TONSL, SNRNP200, ZBTB12, INCENP, NACC1, DUS1L, TRRAP, SRCAP, INPPL1, SRM,
MKI67, RNF187, NPLOC4, LONP1, CCNF, LMNB2, AP004290.1, TBC1D10B, TOMM40, SBF1, EPN1, RHOT2, RRP1, PHRF1, ENTR1, NUP210, CDC25A, HDAC10, PRRC2A, RECQL4, FOXM1, DAZAP1, AL589743.1, IRAK1, EEF2,
ANKRD52, PITX1, SMG5, SETD1A, MBD3, SF3A2, PHF19, SMPD4, PES1, HDGF, CTBP1, E2F1, EIF3B, TMEM259, STRN4, DHFR, DHX30, ILF3, MTA2, EIF4G1, CLUH, PRRC2B, HNRNPL, SPINDOC, PRR12,
NCAPD3, ATAD3A, FBXL19, POLD1, MCM2, PRPF8, PTOV1, SH3GLB2, CTB-50L17.10, CSNK1E, KPNB1, CARM1, LRRC45, UBE2S, CAPN15, CDT1, ALYREF, IPO4, ZNF768, ESPL1, FBRSL1, POLE, CPSF1, INTS1, DDX54,
PKN3, ERF, KLHL17, PPRC1, MYO19, NOP2, PPP6R1, SAPCD2, HASPIN, U2AF2, SCAF1, RAC3, RCC1, MEN1, TCF3, PKMYT1, SAMD1, SYMPK, PRPF19, PRC1, AP3D1, FANCI, NT5DC2, POM121C, MCM4,
RP11-22B23.1, NELFB, CNOT3, UBE2M, GATAD2A, RTEL1-TNFRSF6B, MCM7, HAGHL, ATN1, TTLL12, RAI1, ZNF598, POLRMT, CIZ1, TICRR, POM121, SMARCA4, SLC25A10, MAZ, RANGAP1, LMNB1, NOC2L, MDC1, CAD, XRCC3,
SF3B3, RNF40, JMJD8, DCAF15, PRKDC, HCFC1, CHAF1A, H2AX, DNMT1, POLR1A, CHTF18, KIFC1, STK11, MRPL4, XPO5, SRRT, TRAP1, WDR90, NOP14, TAOK2, SENP3, KHSRP, MYBL2, PFAS, MNX1
